Prolapsed lumbar disc
Homo sapiens, DisGeNET, all sources

UMLS: C0281899
Class: Acquired Abnormality

Score below 0.1, mostly text-mined (75):
- ACAN (aggrecan)
- COL11A1 (collagen type XI alpha 1 chain)
- PTGS2 (prostaglandin-endoperoxide synthase 2)
- VDR (vitamin D receptor)
- BSCL2 (BSCL2 lipid droplet biogenesis associated, seipin)
- COMT (catechol-O-methyltransferase)
- IL1B (interleukin 1 beta)
- MMP1 (matrix metallopeptidase 1)
- MMP9 (matrix metallopeptidase 9)
- OPRM1 (opioid receptor mu 1)
- TNF (tumor necrosis factor)
- GDF5 (growth differentiation factor 5)
- ADAMTS4 (ADAM metallopeptidase with thrombospondin type 1 motif 4)
- IL22 (interleukin 22)
- IL21 (interleukin 21)
- AGER (advanced glycosylation end-product specific receptor)
- AKT1 (AKT serine/threonine kinase 1)
- AKT2 (AKT serine/threonine kinase 2)
- ALDH2 (aldehyde dehydrogenase 2 family member)
- AMH (anti-Mullerian hormone)
- APRT (adenine phosphoribosyltransferase)
- FAS (Fas cell surface death receptor)
- FASLG (Fas ligand)
- BDNF (brain derived neurotrophic factor)
- CASP3 (caspase 3)
- CASP9 (caspase 9)
- CDKN2A (cyclin dependent kinase inhibitor 2A)
- CHRNA3 (cholinergic receptor nicotinic alpha 3 subunit)
- CHRNA5 (cholinergic receptor nicotinic alpha 5 subunit)
- ELN (elastin)
- PTK2B (protein tyrosine kinase 2 beta)
- FBN1 (fibrillin 1)
- FBN2 (fibrillin 2)
- FGF1 (fibroblast growth factor 1)
- MTOR (mechanistic target of rapamycin kinase)
- FTH1 (ferritin heavy chain 1)
- GAP43 (growth associated protein 43)
- IFNG (interferon gamma)
- IGF1 (insulin like growth factor 1)
- IL1A (interleukin 1 alpha)
- IL1R1 (interleukin 1 receptor type 1)
- IL1RN (interleukin 1 receptor antagonist)
- IL2 (interleukin 2)
- IL6 (interleukin 6)
- CXCL8 (C-X-C motif chemokine ligand 8)
- IL10 (interleukin 10)
- IL17A (interleukin 17A)
- LIF (LIF interleukin 6 family cytokine)
- MFAP1 (microfibril associated protein 1)
- MMP3 (matrix metallopeptidase 3)
- MT-CO2 (mitochondrially encoded cytochrome c oxidase II)
- NGF (nerve growth factor)
- PDE2A (phosphodiesterase 2A)
- MOK (MOK protein kinase)
- STAT3 (signal transducer and activator of transcription 3)
- THBS2 (thrombospondin 2)
- TNFSF11 (TNF superfamily member 11)
- ASIC3 (acid sensing ion channel subunit 3)
- ADAMTS3 (ADAM metallopeptidase with thrombospondin type 1 motif 3)
- ABCB6 (ATP binding cassette subfamily B member 6 (LAN blood group))
- MMRN1 (multimerin 1)
- IL37 (interleukin 37)
- IL23A (interleukin 23 subunit alpha)
- MARCHF1 (membrane associated ring-CH-type finger 1)
- KIAA1217 (KIAA1217)
- IL33 (interleukin 33)
- STOX1 (storkhead box 1)
- EYS (EGF-like photoreceptor maintenance factor)
- MIR155 (microRNA 155)
- MIR204 (microRNA 204)
- MIR223 (microRNA 223)
- BDNF-AS (BDNF antisense RNA)
- HOTAIR (HOX transcript antisense RNA)
- MTCO2P12 (MT-CO2 pseudogene 12)
- H3P10 (H3 histone pseudogene 10)
